Organism: Homo sapiens
Source: Harmonizome dataset COMPARTMENTS Curated Protein Localization Evidence Scores 2025
Set type: cellular component
Association: protein-cellular component associations by integrating evidence from manual literature curation
Measurement: association by literature curation

Genes (8):
FHOD1, SDF4, FMNL1, ANLN, PTPRC, PANX1, P2RX7, TPM1

Set: Bleb
A cell extension characterized by rapid formation, rounded shape, and scarcity of organelles within the protrusions. (Gene Ontology, GO_0032059)
Link: http://amigo.geneontology.org/amigo/term/GO:0032059
